Organism: Homo sapiens
Source: Enrichr library Rare Diseases GeneRIF Gene Lists
Set type: genes associated with a disease
Resource: https://www.ncbi.nlm.nih.gov/gene/about-generif

Genes (42):
CCL5, CCR5, CCR6, CD226, CRH, CRP, CSK, CXCL5, HLA-DRB1, HSPD1, ICAM1, IFNG, IFNGR1, IL10, IL12A, IL12B, IL13, IL1A, IL1B, IL1RN, IL2RA, IL4, IL4R, IL6, IRF5,
ITGB3, KLRB1, KLRK1, MBL2, MMP3, MPO, MX1, NAT2, NFKB1, NOS3, PTPN22, STAT4, TLR4, TLR9, TNF, TNFAIP3, TRAF6

Set: Rhizomelic pseudopolyarthritis
